2-alkenal reductase [NAD(P)H] activity
Canis lupus familiaris, Gene Ontology annotations

Catalysis of the reaction: n-alkanal + NAD(P)+ = alk-2-enal + NAD(P)H + H+.

Identifier: GO:0032440
Synonyms: 2-alkenal reductase [NAD(P)+] activity
Parent terms: is a oxidoreductase activity, acting on the CH-CH group of donors, NAD or NADP as acceptor
Child terms with annotated genes: 2-alkenal reductase (NADPH) activity (1)
Aspect: molecular function
Evidence codes: IEA electronic annotation

Genes annotated directly (1):
- PTGR1 (prostaglandin reductase 1): enables, IEA
